Curated Gene Ontology annotations of one organism
Evidence codes: EXP inferred from experiment

extracellular region (cellular component, GO:0005576)
- P83639 (Dermaseptin-DI2): located in, EXP PMID:10477123
- P83638 (Dermaseptin-DI1): located in, EXP PMID:10477123

Organism: Phyllomedusa distincta
